microRNA set: GO0033600 negative regulation of mammary gland epithelial cell proliferation
Species: Mus musculus
Database: miEAA, miRWalk GO mature

microRNAs (6):
- mmu-miR-19b-3p
- mmu-miR-297a-5p
- mmu-miR-301b-3p
- mmu-miR-31-5p
- mmu-miR-340-5p
- mmu-miR-541-5p
